Phenotype: roof plate spinal cord region
Organism: Danio rerio
Source: ZFIN single-gene phenotypes, by affected structure or process
Aspect: zebrafish anatomy
Identifier: ZFA:0001177
Parent terms: is a anatomical entity; is a portion of tissue; part of spinal cord; part of roof plate

Genes whose perturbation gives this phenotype (3):
- mib1 (MIB E3 ubiquitin protein ligase 1): (malformed) mib1<ta52b/ta52b>; sqet33Et/+ ZDB-PUB-130308-5; (separated from roof plate spinal cord region) mib1<ta52b/ta52b>; sqet33Et/+ ZDB-PUB-130308-5; (cell projection absent) mib1<ta52b/ta52b>; sqet33Et/+ ZDB-PUB-130308-5; 1 more
- smo (smoothened, frizzled class receptor): (cell projection decreased length) smo<b641/b641>; sqet33Et ZDB-PUB-130308-5
- zic6 (zic family member 6): (cell projection absent) sqet33Et + MO1-zic6 ZDB-PUB-130308-5; (malformed) sqet33Et + MO1-zic6 ZDB-PUB-130308-5
